Set: 16265353-Table2
Species: Homo sapiens
Database: Harmonizome dataset GeneSigDB Published Gene Signatures
Study: PMID:16265353
Link: http://genesigdb.org/genesigdb/signaturedetail.jsp?signatureId=16265353-Table2
Set type: PubMedID
Association: gene-PubMedID associations by PubMedID of publication reporting gene signature
Measurement: association by data aggregation

Genes (18):
AKR1A1, CDK4, DBI, H2AZ1, ILF2, JUND, POMP, PRDX1, PRPF40A, PSMA6, PSMB7, RHOQ, RIPOR1, TAGLN2, TMEM97, VDAC3, YWHAZ, ZC3H15
